positive regulation of connective tissue replacement (GO:1905205)
Rattus norvegicus, miEAA, GO Annotations indirect mature

microRNAs (2):
rno-miR-133a-5p rno-miR-499-5p
